# cell redox homeostasis

Organism: Candida albicans SC5314
Source: Gene Ontology annotations
Aspect: biological process
Evidence codes: IBA biological aspect of ancestor; IEA electronic annotation; IGI genetic interaction; IMP mutant phenotype

Any process that maintains the redox environment of a cell or compartment within a cell.

Genes annotated directly (7):
- FDH3 (bifunctional alcohol dehydrogenase/S-(hydroxymethyl)glutathione dehydrogenase): acts upstream of or within, IMP PMID:26039593
- TSA1B (Tsa1bp): acts upstream of or within, IEA | involved in, IBA
- OYE32 (Oye32p): acts upstream of or within, IMP PMID:17531199
- GLR1 (glutathione-disulfide reductase): acts upstream of or within, IMP PMID:26039593 | involved in, IBA
- GPX31: acts upstream of or within, IEA
- TRR1 (thioredoxin-disulfide reductase): acts upstream of or within, IGI with SGD:S000002761 PMID:20949076 | involved in, IBA
- SOD1 (superoxide dismutase): acts upstream of or within, IEA

Genes annotated directly: involved in, IBA (7):
- AHP1 (thioredoxin peroxidase)
- AHP2 (Ahp2p)
- DOT5 (thioredoxin peroxidase)
- PRX1 (thioredoxin peroxidase)
- TRP99 (Trp99p)
- TRX2 (Trx2p)
- TSA1 (thioredoxin peroxidase)

Identifier: GO:0045454
Parent terms: is a cellular homeostasis
